Organism: Mus musculus
Source: miEAA, GO Annotations indirect mature

microRNAs (192):
mmu-miR-883a-3p, mmu-miR-6365, mmu-miR-466l-3p, mmu-miR-712-5p, mmu-miR-342-3p, mmu-miR-7073-3p, mmu-miR-1192, mmu-miR-297a-5p, mmu-miR-743a-3p, mmu-miR-216a-5p, mmu-miR-466k, mmu-miR-29a-3p, mmu-miR-804, mmu-miR-153-3p, mmu-miR-3110-5p, mmu-miR-5119, mmu-miR-327, mmu-miR-10b-5p, mmu-miR-183-5p, mmu-miR-466o-3p, mmu-miR-1896, mmu-miR-669m-5p, mmu-miR-339-5p, mmu-miR-5133, mmu-miR-758-3p,
mmu-miR-489-3p, mmu-miR-203-5p, mmu-miR-466p-3p, mmu-miR-362-5p, mmu-miR-148a-3p, mmu-miR-324-3p, mmu-miR-467g, mmu-miR-466i-3p, mmu-miR-200b-3p, mmu-miR-297b-5p, mmu-miR-205-5p, mmu-miR-669f-3p, mmu-miR-374b-5p, mmu-miR-686, mmu-miR-694, mmu-miR-466c-3p, mmu-miR-3961, mmu-miR-301b-3p, mmu-miR-1943-5p, mmu-miR-466l-5p, mmu-miR-344d-3p, mmu-miR-466d-3p, mmu-miR-344-3p, mmu-miR-21a-3p, mmu-miR-3470b,
mmu-miR-1912-3p, mmu-miR-10a-5p, mmu-miR-145a-5p, mmu-miR-467f, mmu-miR-466i-5p, mmu-miR-710, mmu-miR-105, mmu-miR-216b-5p, mmu-miR-17-5p, mmu-miR-384-3p, mmu-miR-1306-5p, mmu-miR-3471, mmu-miR-684, mmu-miR-377-3p, mmu-miR-3103-3p, mmu-miR-298-5p, mmu-miR-883b-3p, mmu-miR-709, mmu-miR-136-5p, mmu-miR-29c-3p, mmu-miR-466n-5p, mmu-miR-543-3p, mmu-miR-876-3p, mmu-miR-297b-3p, mmu-miR-302b-3p,
mmu-miR-155-5p, mmu-miR-466a-5p, mmu-miR-376c-3p, mmu-miR-1195, mmu-miR-466a-3p, mmu-miR-291a-3p, mmu-miR-181a-5p, mmu-miR-329-3p, mmu-miR-369-3p, mmu-miR-466h-5p, mmu-miR-425-5p, mmu-miR-3109-3p, mmu-miR-7a-2-3p, mmu-miR-3106-5p, mmu-miR-7b-5p, mmu-miR-3087-3p, mmu-miR-451a, mmu-miR-5127, mmu-miR-5098, mmu-miR-26a-5p, mmu-miR-295-3p, mmu-miR-202-5p, mmu-miR-5101, mmu-miR-5135, mmu-miR-539-5p,
mmu-miR-129-5p, mmu-miR-3473c, mmu-miR-149-5p, mmu-miR-1198-5p, mmu-miR-466m-5p, mmu-miR-743b-3p, mmu-miR-511-3p, mmu-miR-741-3p, mmu-miR-466n-3p, mmu-miR-3971, mmu-miR-544-5p, mmu-miR-669m-3p, mmu-miR-19a-3p, mmu-miR-509-5p, mmu-miR-1971, mmu-miR-3082-5p, mmu-miR-665-3p, mmu-miR-882, mmu-miR-466d-5p, mmu-miR-124-3p, mmu-miR-1927, mmu-miR-878-5p, mmu-miR-1981-5p, mmu-miR-3071-5p, mmu-let-7b-5p,
mmu-miR-5125, mmu-miR-302a-3p, mmu-miR-344e-3p, mmu-miR-7a-1-3p, mmu-miR-466e-5p, mmu-miR-410-3p, mmu-miR-223-3p, mmu-miR-1199-5p, mmu-miR-3089-5p, mmu-miR-466f-3p, mmu-miR-297c-5p, mmu-miR-188-5p, mmu-miR-592-5p, mmu-miR-1187, mmu-miR-706, mmu-miR-1903, mmu-miR-194-5p, mmu-miR-344c-3p, mmu-miR-466p-5p, mmu-miR-302d-3p, mmu-miR-466j, mmu-miR-30e-5p, mmu-miR-19b-3p, mmu-miR-669c-3p, mmu-miR-190a-5p,
mmu-miR-574-5p, mmu-miR-363-5p, mmu-miR-466b-3p, mmu-miR-362-3p, mmu-miR-150-5p, mmu-miR-29b-3p, mmu-miR-294-3p, mmu-miR-495-3p, mmu-miR-760-5p, mmu-miR-541-5p, mmu-miR-3067-5p, mmu-miR-690, mmu-miR-1958, mmu-miR-431-5p, mmu-miR-34b-5p, mmu-miR-132-3p, mmu-miR-24-3p, mmu-miR-493-3p, mmu-miR-125b-2-3p, mmu-miR-876-5p, mmu-miR-22-3p, mmu-miR-204-5p, mmu-miR-3097-5p, mmu-miR-9-5p, mmu-miR-139-5p,
mmu-miR-15a-5p, mmu-miR-466q, mmu-miR-200a-3p, mmu-miR-340-5p, mmu-miR-5114, mmu-miR-546, mmu-miR-669e-5p, mmu-miR-140-5p, mmu-miR-669n, mmu-miR-3473a, mmu-miR-434-3p, mmu-miR-122-5p, mmu-miR-185-5p, mmu-miR-680, mmu-miR-3475-3p, mmu-miR-466m-3p, mmu-miR-466e-3p

microRNA set: chemical synaptic transmission (GO:0007268)
